# decreased phosphatidylinositol-3-phosphate binding

Organism: Schizosaccharomyces pombe
Source: PomBase single-locus phenotype annotations

A molecular function phenotype in which occurrence of phosphatidylinositol-3-phosphate binding by a gene product (usually a protein) in a mutant is decreased. The affected gene product may be encoded by the mutated gene, or by a different gene.

Genes whose perturbation gives this phenotype (1):
- sst4 (ESCRT 0 complex subunit sst4): sst4-R193A (amino_acid_mutation, Not assayed or wild type, Other) PMID:17951524

Identifier: FYPO:0004955
Synonyms: decreased phosphatidylinositol 3-phosphate binding; decreased PtdIns-3-P binding; reduced phosphatidylinositol-3-phosphate binding
Parent terms: is a abnormal molecular function; is a binding phenotype
